Organism: Homo sapiens
Source: Harmonizome
Chemical ligand-receptor interactions curated by experts

## 5-methoxy-luzindole
Genes: MTNR1B

## [125I]CCL20
Genes: CCR6

## [3H]ketanserin
Genes: HTR2A

## [125I]DTyr-Gly-[(Nle28 31)CCK-26-33
Genes: CCKBR

## [Nle8 18 Tyr34]PTH-(1-34)-NH2 (bovine)
Genes: PTH1R

## ω-conotoxin GVIA
Genes: CACNA1A, CACNA1B

## [125I]cetrorelix
Genes: GNRHR

## [3H]TBZOH
Genes: SLC18A2

## PG 97-269
Genes: ADCYAP1R1, VIPR1, VIPR2

## [125I]PD151242
Genes: EDNRA

## [3H]strychnine
Genes: GLRA1, GLRA2, GLRA3

## [3H]CTEP
Genes: GRM5

## [125I]EXP985
Genes: AGTR1

## [3H]paroxetine
Genes: SLC6A4

## isopropyl-4-(3-cyano-5-(quinoxalin-6-yl)pyridine-2-yl)piperazine-1-carboxylate
Genes: GPR119

## [D-Tyr8]CYN 154806
Genes: SSTR1, SSTR2, SSTR3, SSTR4, SSTR5

## [Ile5 Trp23 Tyr36]PTHrP-(1-36)-NH2 (human)
Genes: PTH1R, PTH2R

## [Tyr34]PTH-(1-34) (human)
Genes: PTH1R

## [Val4]AVP
Genes: AVPR1A, AVPR1B, AVPR2

## d(CH2)5[Tyr(Me)2 Thr4]OVT
Genes: AVPR1A, AVPR1B, AVPR2

## [125I]NPW-23 (human)
Genes: NPBWR1, NPBWR2

## galanin(9-29) (rat/mouse)
Genes: GALR2

## [111In]DOTA-NOC-ATE
Genes: SSTR2, SSTR3, SSTR5

## N4-phenylethoxycytidine-5′-triphosphate
Genes: P2RY4

## (3S)-4-{[(E)-2-[1-(4-fluorophenyl)-3-(propan-2-yl)-1H-indol-2-yl]ethenyl](hydroxy)phosphoryl}-3-hydroxybutanoic acid
Genes: HMGCR

## [125I]neuromedin U-25 (human)
Genes: NMUR1, NMUR2

## IQM-97423
Genes: CCKAR

## [3H]CGS19755
Genes: GRIN1, GRIN2A, GRIN2B, GRIN2C, GRIN2D

## [125I][Tyr3 Thr8]octreotide
Genes: SSTR2

## [tBu-D-Gly5]NPS
Genes: NPSR1


Collection: Guide to Pharmacology Chemical Ligands of Receptors
